Organism: Escherichia coli K-12
Source: Gene Ontology annotations
Aspect: molecular function
Evidence codes: EXP inferred from experiment; IBA biological aspect of ancestor; IDA direct assay; IEA electronic annotation

Genes annotated directly (2):
- entC: enables, EXP PMID:17243787; EXP PMID:20079748; IDA PMID:2139795; IDA PMID:2684979; 2 more
- menF: enables, EXP PMID:17240978; EXP PMID:8764478; IDA PMID:9150206; EXP PMID:9795253; 2 more

GO term: isochorismate synthase activity
Catalysis of the reaction: chorismate = isochorismate.
Identifier: GO:0008909
Synonyms: isochorismate mutase activity
Parent terms: is a intramolecular hydroxytransferase activity
